SETBP1 (SET binding protein 1)
Homo sapiens, ChEA3, Enrichr query co-occurrence library

Content: the 300 genes that most often appear with the factor in gene lists submitted for enrichment analysis

Co-occurring genes (298):
TCF7L2, NCOA3, PXDN, AUTS2, LRIG1, NFIB, PBX1, MEF2C, EGR1, HHAT, AFF3, NFIA, ZBTB20, ZEB2, RORA, FOXP1, NBEA, ARID5B, BCL11A, MAF, ZFHX3, ATXN1, BHLHE40, NAV2, DLEC1,
RUNX1T1, IGF1R, DDR2, BACH2, EBF1, EFNB2, SERPINB8, CADM1, CCND2, PDE4D, DPYSL2, KCNMA1, SMIM29, ROBO1, LPP, SYNE1, PTP4A3, EFNA5, ANK3, ANK1, IGFBP5, TOX, AURKB, PCDH9, TGFBR3,
THBS1, PLXNA2, ABCA1, CELF2, SGK1, PIK3R1, TRPS1, ANK2, BCL2, SEMA5A, CDK14, PDZRN3, SORL1, VCAN, NRP1, JUN, EPHA4, KLF4, FAT4, NEDD4L, MAP1B, FOS, TENM4, MAFB, SMAD3,
ADGRL2, ZBTB16, PCDH7, NUAK1, CXCL10, SLIT2, TTC28, LIFR, SORBS2, CELSR1, ZMIZ1, KLF12, AHNAK, SATB1, CHD6, AKAP12, TRIB2, METAP2, TNS1, HDAC9, PTPRM, LIMCH1, PTPRD, TRIO, NRIP1,
ITM2C, PLXNC1, DST, XYLT1, PSD3, DUSP6, TNS3, SOX9, ARID1B, FRY, SULF2, FZD9, COL5A1, MEIS2, LPAR1, KIT, NCAM1, NTRK2, CDH11, CRIM1, ITPR1, ABLIM1, GPC6, CADPS2, NELL2,
MEIS1, SOX5, HOOK2, FBN1, PLPP3, UTRN, BTG2, IRS2, CHD7, PLCB1, NCALD, CDH2, IRS1, DCLK1, ATP2B4, MARCKS, HIVEP2, ARL4C, PDE4B, SH3PXD2A, SEMA6D, SOX4, NR4A2, CITED2, PRKCA,
LTBP1, RGS2, JAG1, MN1, FAT1, NR3C2, GLI3, MTSS1, SRGAP3, FRMD4A, CXCL12, NR2F2, SLIT1, ID2, KLF6, PMEPA1, TSHZ2, GUCY1A1, NFIX, NDRG1, SMARCA2, MRTFA, PALLD, RBMS3, DACH1,
RUNX1, PLXDC2, FGFR1, ALCAM, MAML3, PCDHB16, TLE4, DUSP4, SESN3, DDIT4, FLRT2, CDKN1A, PDGFRA, ZNF462, PRICKLE1, PIGU, MAST4, PLPPR3, ARHGAP24, TIMP3, PRKCB, FYN, SVIL, KIF26B, CACNA1C,
MAML2, CYP1B1, ETS1, NRCAM, CYFIP2, SLC8A1, FNDC3B, HOOK1, PRDM1, INPP4B, SOCS2, GAS7, MCC, CACNA2D1, GSN, NEDD9, FN1, TRAF3, RNF150, ENPP2, MYOF, DAPK1, CHST15, ADAMTS1, PRKCE,
PRNP, KIAA1217, TXNIP, RERE, PHLDA1, ROBO2, SEMA6A, NAV1, AKT3, ATRNL1, PRSS23, ANTXR2, ENC1, BCL6, NRXN3, NR3C1, MLLT3, PTCH1, CREB5, SLCO3A1, TNIK, ITPR2, APP, KLF9, FLNB,
TNC, SULF1, COL4A1, CXCR4, PDZD2, EGFR, HEG1, SMAD7, PRICKLE2, RHOB, DMD, KCTD12, DUSP5, SEMA3C, SYNE2, CBLB, EPAS1, PLXNA4, TENT5C, KAT6B, HIVEP3, TGFBR2, SDK1, SLC4A4, MME,
NIBAN1, PRKG1, FGFR2, C1D, CPE, VLDLR, SASH1, NCOR2, TGFB2, KMT2C, EMP1, TMTC2, IQGAP2, LHFPL6, CHST11, LGALS12, PTGS2, MAN1C1, IL6ST, ST3GAL1, KIF5C, PRKCSH, IGF1
